Organism: Bacillus subtilis 168
Source: iModulonDB, dataset nicolas
Method: independent component analysis of an RNA expression compendium
Expression variance explained: 0.52%

Member genes:
- acoA (BSU_08060): acetoin dehydrogenase E1 component (TPP-dependent alpha subunit) [Energy production and conversion]
- acoB (BSU_08070): acetoin dehydrogenase E1 component (TPP-dependent beta subunit) [Energy production and conversion]
- acoL (BSU_08090): acetoin dehydrogenase E3 component (dihydrolipoamide dehydrogenase) [Energy production and conversion]

iModulon: AcoR – Acetoin iModulon
Regulator: AcoR
Function: Utilization of acetoin, extracellular energy storage
Category: Carbon
Overlap with the known regulon: precision 100%, recall 75%
